PMC4642629-12864 2015 2169 MOESM10 ESM.xlsx-ZF Vs Top Hs Chipseq peaks-Nearest Gene CREBZF
Homo sapiens, Enrichr library Rummagene transcription factors

Study: PMC4642629
Set type: gene sets mined from supplementary tables of open-access papers
Resource: https://rummagene.com/

Genes (67):
- AHNAK (AHNAK nucleoprotein)
- ALDOA (aldolase, fructose-bisphosphate A)
- ALKBH5 (alkB homolog 5, RNA demethylase)
- ANKRD37 (ankyrin repeat domain 37)
- ARRDC3 (arrestin domain containing 3)
- ATP9A (ATPase phospholipid transporting 9A)
- BCL2L2 (BCL2 like 2)
- BHLHE40 (basic helix-loop-helix family member e40)
- CGA (glycoprotein hormones, alpha polypeptide)
- CHD2 (chromodomain helicase DNA binding protein 2)
- CLK3 (CDC like kinase 3)
- DARS1 (aspartyl-tRNA synthetase 1)
- DNAJB6 (DnaJ heat shock protein family (Hsp40) member B6)
- EGFR (epidermal growth factor receptor)
- EGLN3 (egl-9 family hypoxia inducible factor 3)
- ELF3 (E74 like ETS transcription factor 3)
- ENO1 (enolase 1)
- EVL (Enah/Vasp-like)
- FAM162A (family with sequence similarity 162 member A)
- FOS (Fos proto-oncogene, AP-1 transcription factor subunit)
- GBE1 (1,4-alpha-glucan branching enzyme 1)
- GJA1 (gap junction protein alpha 1)
- GPI (glucose-6-phosphate isomerase)
- GPR37L1 (G protein-coupled receptor 37 like 1)
- GTF2IRD2 (GTF2I repeat domain containing 2)
- GTF2IRD2B (GTF2I repeat domain containing 2B)
- HILPDA (hypoxia inducible lipid droplet associated)
- ITGA5 (integrin subunit alpha 5)
- KDM3A (lysine demethylase 3A)
- KDM5B (lysine demethylase 5B)
- KMT2E (lysine methyltransferase 2E (inactive))
- KRT80 (keratin 80)
- LDHA (lactate dehydrogenase A)
- MAF (MAF bZIP transcription factor)
- MAX (MYC associated transcriptional regulator X)
- MIDEAS (mitotic deacetylase associated SANT domain protein)
- MRPS18A (mitochondrial ribosomal protein S18A)
- MTFP1 (mitochondrial fission process 1)
- NARF (nuclear prelamin A recognition factor)
- NDRG1 (N-myc downstream regulated 1)
- NIBAN2 (niban apoptosis regulator 2)
- P2RY2 (purinergic receptor P2Y2)
- P4HA1 (prolyl 4-hydroxylase subunit alpha 1)
- PDK1 (pyruvate dehydrogenase kinase 1)
- PFKFB3 (6-phosphofructo-2-kinase/fructose-2,6-biphosphatase 3)
- PFKFB4 (6-phosphofructo-2-kinase/fructose-2,6-biphosphatase 4)
- PKM (pyruvate kinase M1/2)
- PLOD2 (procollagen-lysine,2-oxoglutarate 5-dioxygenase 2)
- PNRC1 (proline rich nuclear receptor coactivator 1)
- POFUT4 (protein O-fucosyltransferase 4)
- QSOX1 (quiescin sulfhydryl oxidase 1)
- RIPOR3 (RIPOR family member 3)
- RSBN1 (round spermatid basic protein 1)
- SAP30 (Sin3A associated protein 30)
- SCARB1 (scavenger receptor class B member 1)
- SEMA4B (semaphorin 4B)
- SLC2A14 (solute carrier family 2 member 14)
- SLC2A3 (solute carrier family 2 member 3)
- SLC8A3 (solute carrier family 8 member A3)
- SNAPC1 (small nuclear RNA activating complex polypeptide 1)
- STC2 (stanniocalcin 2)
- TFF1 (trefoil factor 1)
- TNS1 (tensin 1)
- TPCN2 (two pore segment channel 2)
- VGLL4 (vestigial like family member 4)
- ZFAT (zinc finger and AT-hook domain containing)
- ZNF395 (zinc finger protein 395)
